GO term: transferrin transport
Species: Bos taurus
Database: Gene Ontology annotations
Description: The directed movement of transferrin into, out of or within a cell, or between cells, by means of some agent such as a transporter or pore.
Identifier: GO:0033572
Synonyms: melanotransferrin transport
Parent terms: is a iron ion transport; is a protein transport
Aspect: biological process
Evidence codes: IBA biological aspect of ancestor; IEA electronic annotation; ISS sequence or structural similarity

Genes annotated directly (5):
- RAB11B (RAB11B, member RAS oncogene family): involved in, ISS; IEA
- TFR2 (transferrin receptor 2): involved in, IEA
- TFRC (transferrin receptor): involved in, IEA
- LMTK2 (lemur tyrosine kinase 2): involved in, IEA
- REP15 (RAB15 effector protein): involved in, IBA; IEA
